# osteochondrodysplasia

Organism: Xenopus laevis
Source: Alliance of Genome Resources disease annotations
Evidence codes: IEA electronic annotation

A bone development disease that results in defective development of cartilage or bone.

Associated genes (57):
- bax.L (BCL2-associated X protein L homeolog): marker via orthology, IEA based on BAX (Hsa)
- bax.S (BCL2-associated X protein S homeolog): marker via orthology, IEA based on BAX (Hsa)
- bcl2.L (B-cell CLL/lymphoma 2 L homeolog): marker via orthology, IEA based on BCL2 (Hsa)
- bcl2.S (B-cell CLL/lymphoma 2 S homeolog): marker via orthology, IEA based on BCL2 (Hsa)
- bmpr1b.L (bone morphogenetic protein receptor type 1B L homeolog): implicated via orthology, IEA based on BMPR1B (Hsa)
- bmpr1b.S (bone morphogenetic protein receptor type 1B S homeolog): implicated via orthology, IEA based on BMPR1B (Hsa)
- cbfb.L (core-binding factor subunit beta L homeolog): implicated via orthology, IEA based on CBFB (Hsa)
- cbfb.S (core-binding factor subunit beta S homeolog): implicated via orthology, IEA based on CBFB (Hsa)
- chst11.L (carbohydrate (chondroitin 4) sulfotransferase 11 L homeolog): implicated via orthology, IEA based on CHST11 (Hsa)
- chst11.S (carbohydrate (chondroitin 4) sulfotransferase 11 S homeolog): implicated via orthology, IEA based on CHST11 (Hsa)
- chst3.L (carbohydrate (chondroitin 6) sulfotransferase 3 L homeolog): implicated via orthology, IEA based on CHST3 (Hsa)
- chst3.S (carbohydrate (chondroitin 6) sulfotransferase 3 S homeolog): implicated via orthology, IEA based on CHST3 (Hsa)
- col10a1.L (collagen, type X, alpha 1 L homeolog): implicated via orthology, IEA based on COL10A1 (Hsa)
- col10a1.S (collagen, type X, alpha 1 S homeolog): implicated via orthology, IEA based on COL10A1 (Hsa)
- col2a1.L (collagen, type II, alpha 1 L homeolog): implicated via orthology, IEA based on COL2A1 (Hsa)
- col2a1.S (collagen, type II, alpha 1 S homeolog): implicated via orthology, IEA based on COL2A1 (Hsa)
- col9a1.L (collagen, type IX, alpha 1 L homeolog): implicated via orthology, IEA based on COL9A1 (Hsa)
- col9a2.L (collagen, type IX, alpha 2 L homeolog): implicated via orthology, IEA based on COL9A2 (Hsa)
- col9a2.S (collagen, type IX, alpha 2 S homeolog): implicated via orthology, IEA based on COL9A2 (Hsa)
- col9a3.L (collagen, type IX, alpha 3 L homeolog): implicated via orthology, IEA based on COL9A3 (Hsa)
- col9a3.S (collagen, type IX, alpha 3 S homeolog): implicated via orthology, IEA based on COL9A3 (Hsa)
- comp.L (cartilage oligomeric matrix protein L homeolog): implicated via orthology, IEA based on COMP (Hsa)
- comp.S (cartilage oligomeric matrix protein S homeolog): implicated via orthology, IEA based on COMP (Hsa)
- dym.L (dymeclin L homeolog): implicated via orthology, IEA based on DYM (Hsa)
- extl3.L (exostosin like glycosyltransferase 3 L homeolog): implicated via orthology, IEA based on EXTL3 (Hsa)
- extl3.S (exostosin like glycosyltransferase 3 S homeolog): implicated via orthology, IEA based on EXTL3 (Hsa)
- fas.S (Fas cell surface death receptor S homeolog): marker via orthology, IEA based on FAS (Hsa)
- flna.L (filamin A L homeolog): implicated via orthology, IEA based on FLNA (Hsa)
- flna.S (filamin A S homeolog): implicated via orthology, IEA based on FLNA (Hsa)
- flnb.L (filamin B L homeolog): implicated via orthology, IEA based on FLNB (Hsa)
- hspg2.L (heparan sulfate proteoglycan 2 L homeolog): implicated via orthology, IEA based on HSPG2 (Hsa)
- inppl1a.L (inositol polyphosphate phosphatase-like 1a L homeolog): implicated via orthology, IEA based on INPPL1 (Hsa)
- kif7.L (kinesin family member 7 L homeolog): implicated via orthology, IEA based on KIF7 (Hsa)
- lifr.L (LIF receptor subunit alpha L homeolog): implicated via orthology, IEA based on LIFR (Hsa)
- lifr.S (LIF receptor subunit alpha S homeolog): implicated via orthology, IEA based on LIFR (Hsa)
- matn3.L (matrilin 3 L homeolog): implicated via orthology, IEA based on MATN3 (Hsa)
- matn3.S (matrilin 3 S homeolog): implicated via orthology, IEA based on MATN3 (Hsa)
- mmp13.S (matrix metallopeptidase 13 S homeolog): implicated via orthology, IEA based on MMP13 (Hsa)
- mmp9.2.L (matrix metallopeptidase 9 gene 2 L homeolog): implicated via orthology, IEA based on MMP9 (Hsa)
- mmp9.2.S (matrix metallopeptidase 9 gene 2 S homeolog): implicated via orthology, IEA based on MMP9 (Hsa)
- mmp9.S (matrix metallopeptidase 9 gene 1 S homeolog): implicated via orthology, IEA based on MMP9 (Hsa)
- nkx3-2.L (NK3 homeobox 2 L homeolog): implicated via orthology, IEA based on NKX3-2 (Hsa)
- nkx3-2.S (NK3 homeobox 2 S homeolog): implicated via orthology, IEA based on NKX3-2 (Hsa)
- pth1r.L (parathyroid hormone 1 receptor L homeolog): implicated via orthology, IEA based on PTH1R (Hsa)
- pth1r.S (parathyroid hormone 1 receptor S homeolog): implicated via orthology, IEA based on PTH1R (Hsa)
- shox.L (SHOX homeobox L homeolog): implicated via orthology, IEA based on SHOX (Hsa)
- shox.S (SHOX homeobox S homeolog): implicated via orthology, IEA based on SHOX (Hsa)
- slc26a2.2.L (solute carrier family 26 (sulfate transporter), member 2, gene 2 L homeolog): implicated via orthology, IEA based on SLC26A2 (Hsa)
- slc26a2.2.S (solute carrier family 26 (sulfate transporter), member 2, gene 2 S homeolog): implicated via orthology, IEA based on SLC26A2 (Hsa)
- slc26a2.L (solute carrier family 26 member 2 L homeolog): implicated via orthology, IEA based on SLC26A2 (Hsa)
- slc26a2.S (solute carrier family 26 member 2 S homeolog): implicated via orthology, IEA based on SLC26A2 (Hsa)
- tapt1.L (transmembrane anterior posterior transformation 1 L homeolog): implicated via orthology, IEA based on TAPT1 (Hsa)
- tapt1.S (transmembrane anterior posterior transformation 1 S homeolog): implicated via orthology, IEA based on TAPT1 (Hsa)
- tgfb1.L (transforming growth factor beta 1 L homeolog): implicated via orthology, IEA based on TGFB1 (Hsa)
- tgfb1.S (transforming growth factor beta 1 S homeolog): implicated via orthology, IEA based on TGFB1 (Hsa)
- trps1.L (transcriptional repressor GATA binding 1 L homeolog): implicated via orthology, IEA based on TRPS1 (Hsa)
- trps1.S (transcriptional repressor GATA binding 1 S homeolog): implicated via orthology, IEA based on TRPS1 (Hsa)

Further genes annotated to more specific terms (218):
acan.L acan.S acp5.L acp5.S adamtsl2.L adamtsl2.S aff3.L aff3.S agps.L agps.S ano5.L ano5.S b3galt6.L b3galt6.S b3gat3.L bgn.L bgn.S bmp1.L bmp1.S bnip1.L bnip1.S cant1.L ccdc134.L ccdc134.S ccn2.L
ccn2.S ccn6.L ccn6.S cep120.L cfap410.S cog4.L col1a1.L col1a1.S col1a2.L col1a2.S creb3l1.L creb3l1.S crtap.L crtap.S ctsk.L ctsk.S ddr2.L ddr2.S ddr2l.S ddrgk1.L donson.L dync2h1.L dync2li1.S dynlt2b.L dynlt2b.S
efl1.L efl1.S eif2ak3.L eif2ak3.S eri1.L evc.L evc2.L exoc6b.L exoc6b.S ext1.L ext1.S far1.L far1.S fbn1.L fbn1.S fgf4.L fgf4.S fgfr1.L fgfr1.S fgfr3.L fgfr3.S fig4.L fkbp10.L fkbp10.S fn1.L
fn1.S fzd2.L fzd2.S gdf5.L gdf5.S gnas.L gnas.S gnpat.L gnpat.S gpc6.L gpc6.S gpx4.L gpx4.S hdac6.L hhat.L ifitm5.L ift140.L ift172.L ift43.L ift52.L ift80.L ift81.L ift81.S igf1.L igf1.S
ihh.L ihh.S intu.S kdelr2.L KIAA0586.L KIAA0753.S lbr.L lbr.S lmbr1.L lonp1.L lrp5.L lrrk1.L ltbp3.L ltbp3.S map3k7.L map3k7.S mbtps1.L mbtps2.L mesd.L mesd.S mims1.L mims1.S msx2.L msx2.S mtap.L
nans.L nans.S nek1.L nek1.S nmnat1.L npr2.L npr2.S p3h1.L p4hb.L p4hb.S pam16.L pam16.S papss2.L papss2.S pcnt.L pcyt1a.L pde4d.L pde4d.S pex5.S phldb1.L phldb1.S pisd.L pisd.S plcb3.L pop1.L
ppib.L ppib.S prkar1a.L prkar1a.S prkg2.L rab33b.L rab33b.S rpl13.L rpl13.S runx2.L runx2.S sbds.L sbds.S sec24d.L sec24d.S serpinf1.L serpinh1.L serpinh1.S sfrp4.L sgms2.L sgms2.S sh3bp2.L sh3bp2.S sh3pxd2b.L sh3pxd2b.S
sik3.L sik3.S slc13a1.L slc13a1.S slc35b2.L slc35b2.S slc35d1.L slc35d1.S slc39a13.L slc39a13.S smarcal1.L sox9.L sox9.S sp7.L sp7.S sparc.L sparc.S tbce.L tbxas1.L tbxas1.S tent5a.L tent5a.S tgds.S tgfb2.L tgfb2.S
tmem38b.L tmem38b.S tonsl.L tonsl.S trappc2.L trappc2.S trip11.L trpv4.L trpv4.S ttc21b.L tyrobp.L tyrobp.S ufsp2.L wdr35.S wnt1.L wnt1.S xylt1.L xylt1.S

Identifier: DOID:2256
Synonyms: cartilage development disorder; chondrodystrophic myotonia; chondrodystrophy; congenital anomaly of cartilage; late onset spondyloepiphyseal dysplasia; late spondyloepiphyseal dysplasia
Parent terms: is a bone development disease; is a cartilage disease
Child terms with annotated genes: campomelic dysplasia (2); asphyxiating thoracic dystrophy (21); acheiropody (1); acrocapitofemoral dysplasia (2); atelosteogenesis (5); Boomerang dysplasia (1); brachyolmia (4); schneckenbecken dysplasia (2); omodysplasia (4); hypoparathyroidism-retardation-dysmorphism syndrome (1); chondrodysplasia Blomstrand type (2); Desbuquois dysplasia (3); chondrodysplasia-pseudohermaphroditism syndrome (1); Leri-Weill dyschondrosteosis (2); Miura type epiphyseal chondrodysplasia (2); hypomyelinating leukodystrophy 26 (2); metaphyseal dysplasia (10); spondyloepimetaphyseal dysplasia (42); pycnodysostosis (4); hypochondroplasia (2); achondrogenesis (7); Kniest dysplasia (2); pseudoachondroplasia (2); acromesomelic dysplasia (7); diaphyseal medullary stenosis with malignant fibrous histiocytoma (1); calvarial doughnut lesions with bone fragility (2); Ehlers-Danlos syndrome spondylodysplastic type 3 (2); microcephaly, short stature, and limb abnormalities (1); microcephaly-micromelia syndrome (1); progressive pseudorheumatoid arthropathy of childhood (2); Schwartz-Jampel syndrome 1 (1); Silverman-Handmaker type dyssegmental dysplasia (1); Wolcott-Rallison syndrome (2); acromicric dysplasia (6); CODAS syndrome (1); Beukes hip dysplasia (1); metaphyseal dysplasia-maxillary hypoplasia-brachydactyly syndrome (2); osteoglophonic dysplasia (2); parastremmatic dwarfism (2); Greenberg dysplasia (2); Saul-Wilson syndrome (1); Eiken syndrome (2); otopalatodigital syndrome spectrum disorder (6); terminal osseous dysplasia (2); spondyloperipheral dysplasia (2); Ghosal hematodiaphyseal syndrome (2); spondyloepiphyseal dysplasia (14); spondylometaphyseal dysplasia (16); osteogenesis imperfecta (44); Ellis-Van Creveld syndrome (3); multiple epiphyseal dysplasia (16); thanatophoric dysplasia (4); cleidocranial dysplasia (5); acrodysostosis (4); diastrophic dysplasia (4); chondrodysplasia punctata (8); Caffey disease (3); Weissenbacher-Zweymuller syndrome (1); achondroplasia (11); Camurati-Engelmann disease (4)
